BC-1
Homo sapiens, Harmonizome dataset Sanger Dependency Map Cancer Cell Line Proteomics

Link: https://cellmodelpassports.sanger.ac.uk/passports/SIDM00896
Set type: cell line
Association: gene-cell line associations by differential expression of genes across cell lines
Measurement: protein expression by mass spectrometry

Higher abundance (99):
- ADA (adenosine deaminase)
- AK1 (adenylate kinase 1)
- BRCA2 (BRCA2 DNA repair associated)
- BST2 (bone marrow stromal cell antigen 2)
- C8orf88 (chromosome 8 open reading frame 88)
- CASP1 (caspase 1)
- CASP3 (caspase 3)
- CASP7 (caspase 7)
- CD200R1 (CD200 receptor 1)
- CD48 (CD48 molecule)
- CHRAC1 (chromatin accessibility complex subunit 1)
- DDB1 (damage specific DNA binding protein 1)
- DUT (deoxyuridine triphosphatase)
- EIF1 (eukaryotic translation initiation factor 1)
- EIF4E2 (eukaryotic translation initiation factor 4E family member 2)
- ENO3 (enolase 3)
- FABP5 (fatty acid binding protein 5)
- FASN (fatty acid synthase)
- FDPS (farnesyl diphosphate synthase)
- FERMT2 (FERM domain containing kindlin 2)
- FKBP4 (FKBP prolyl isomerase 4)
- FLAD1 (flavin adenine dinucleotide synthetase 1)
- FRG1 (FSHD region gene 1)
- GAPDH (glyceraldehyde-3-phosphate dehydrogenase)
- GIGYF2 (GRB10 interacting GYF protein 2)
- GSPT2 (G1 to S phase transition 2)
- HAS1 (hyaluronan synthase 1)
- HGH1 (HGH1 cochaperone)
- HSP90AB2P (heat shock protein 90 alpha family class B member 2, pseudogene)
- HSPA4L (heat shock protein family A (Hsp70) member 4 like)
- HSPA8 (heat shock protein family A (Hsp70) member 8)
- IMPA1 (inositol monophosphatase 1)
- ISG20 (interferon stimulated exonuclease gene 20)
- ITGB5 (integrin subunit beta 5)
- KLHL40 (kelch like family member 40)
- LTA4H (leukotriene A4 hydrolase)
- MEAF6 (MYST/Esa1 associated factor 6)
- MED14 (mediator complex subunit 14)
- MIOS (meiosis regulator for oocyte development)
- MUC1 (mucin 1, cell surface associated)
- NAP1L1 (nucleosome assembly protein 1 like 1)
- NCOA2 (nuclear receptor coactivator 2)
- NDUFAB1 (NADH:ubiquinone oxidoreductase subunit AB1)
- NEK9 (NIMA related kinase 9)
- NFKB2 (nuclear factor kappa B subunit 2)
- NT5C3A (5'-nucleotidase, cytosolic IIIA)
- NUBP1 (NUBP iron-sulfur cluster assembly factor 1, cytosolic)
- NUCLEOLIN (nucleolin multifunctional protein)
- PA2G4 (proliferation-associated 2G4)
- PABPC1 (poly(A) binding protein cytoplasmic 1)
- PAXIP1 (PAX interacting protein 1)
- PCBP2 (poly(rC) binding protein 2)
- PCBP3 (poly(rC) binding protein 3)
- PFAS (phosphoribosylformylglycinamidine synthase)
- PFKM (phosphofructokinase, muscle)
- PKN2 (protein kinase N2)
- PLEKHA4 (pleckstrin homology domain containing A4)
- PMVK (phosphomevalonate kinase)
- POLR2E (RNA polymerase II, I and III subunit E)
- POLR2F (RNA polymerase II, I and III subunit F)
- POM121C (POM121 transmembrane nucleoporin C)
- PPID (peptidylprolyl isomerase D)
- PRKAR1B (protein kinase cAMP-dependent type I regulatory subunit beta)
- PSMB10 (proteasome 20S subunit beta 10)
- PSMB9 (proteasome 20S subunit beta 9)
- PSME1 (proteasome activator subunit 1)
- PSME2 (proteasome activator subunit 2)
- RAB3GAP2 (RAB3 GTPase activating non-catalytic protein subunit 2)
- RABGGTA (Rab geranylgeranyltransferase subunit alpha)
- RNF213 (ring finger protein 213)
- RPL10 (ribosomal protein L10)
- RPL14 (ribosomal protein L14)
- RPL19 (ribosomal protein L19)
- RPL23 (ribosomal protein L23)
- RPL9 (ribosomal protein L9)
- RPS14 (ribosomal protein S14)
- RPS2 (ribosomal protein S2)
- RPS29 (ribosomal protein S29)
- SDC1 (syndecan 1)
- SEC31B (SEC31 homolog B, COPII component)
- SKIC8 (SKI8 subunit of superkiller complex)
- SLAMF7 (SLAM family member 7)
- SNX1 (sorting nexin 1)
- SRP9 (signal recognition particle 9)
- STAT1 (signal transducer and activator of transcription 1)
- STAT6 (signal transducer and activator of transcription 6)
- SUB1 (SUB1 regulator of transcription)
- TDRD3 (tudor domain containing 3)
- TIMCC (TIM double twin CX3C motif chaperone)
- TMUB1 (transmembrane and ubiquitin like domain containing 1)
- TPI1 (triosephosphate isomerase 1)
- TRIM3 (tripartite motif containing 3)
- UBE2L6 (ubiquitin conjugating enzyme E2 L6)
- UCHL5 (ubiquitin C-terminal hydrolase L5)
- UCK2 (uridine-cytidine kinase 2)
- UCP1 (uncoupling protein 1)
- URM1 (ubiquitin related modifier 1)
- XPNPEP1 (X-prolyl aminopeptidase 1)
- ZBTB42 (zinc finger and BTB domain containing 42)

Lower abundance (99):
- ACOT8 (acyl-CoA thioesterase 8)
- ACOX1 (acyl-CoA oxidase 1)
- ADAMTS12 (ADAM metallopeptidase with thrombospondin type 1 motif 12)
- AGFG2 (ArfGAP with FG repeats 2)
- AGTRAP (angiotensin II receptor associated protein)
- AIFM2 (AIF family member 2, ferroptosis suppressor)
- ALMS1 (ALMS1 centrosome and basal body associated protein)
- ARL8A (ARF like GTPase 8A)
- ATP4A (ATPase H+/K+ transporting subunit alpha)
- BCHE (butyrylcholinesterase)
- BEX4 (brain expressed X-linked 4)
- BLOC1S5 (biogenesis of lysosomal organelles complex 1 subunit 5)
- BTD (biotinidase)
- C1orf116 (chromosome 1 open reading frame 116)
- CAMK2G (calcium/calmodulin dependent protein kinase II gamma)
- CBX2 (chromobox 2)
- CCDC175 (coiled-coil domain containing 175)
- CDC16 (cell division cycle 16)
- CDS2 (CDP-diacylglycerol synthase 2)
- CENPB (centromere protein B)
- CEP250 (centrosomal protein 250)
- CEP76 (centrosomal protein 76)
- CLYBL (citramalyl-CoA lyase)
- CNPY3 (canopy FGF signaling regulator 3)
- COLGALT2 (collagen beta(1-O)galactosyltransferase 2)
- COX16 (cytochrome c oxidase assembly factor COX16)
- DAGLB (diacylglycerol lipase beta)
- DEK (DEK proto-oncogene)
- DPAGT1 (dolichyl-phosphate N-acetylglucosaminephosphotransferase 1)
- EDN3 (endothelin 3)
- EIF2AK4 (eukaryotic translation initiation factor 2 alpha kinase 4)
- ERN2 (endoplasmic reticulum to nucleus signaling 2)
- ETHE1 (ETHE1 persulfide dioxygenase)
- FAM184B (family with sequence similarity 184 member B)
- FARS2 (phenylalanyl-tRNA synthetase 2, mitochondrial)
- FOCAD (focadhesin)
- FUT8 (fucosyltransferase 8)
- GALNT7 (polypeptide N-acetylgalactosaminyltransferase 7)
- GSKIP (GSK3B interacting protein)
- GTPBP3 (GTP binding protein 3, mitochondrial)
- HDAC3 (histone deacetylase 3)
- HLA-DRB4 (major histocompatibility complex, class II, DR beta 4)
- HMGN4 (high mobility group nucleosomal binding domain 4)
- IDH2 (isocitrate dehydrogenase (NADP(+)) 2)
- JAGN1 (jagunal vesicle mediated transporter 1)
- KIF21A (kinesin family member 21A)
- LAMA5 (laminin subunit alpha 5)
- LOC105369341 (uncharacterized LOC105369341)
- LRP10 (LDL receptor related protein 10)
- LRRC59 (leucine rich repeat containing 59)
- LUZP1 (leucine zipper protein 1)
- MAK16 (MAK16 homolog)
- MAP4K5 (mitogen-activated protein kinase kinase kinase kinase 5)
- MAPK14 (mitogen-activated protein kinase 14)
- MFN1 (mitofusin 1)
- MGST3 (microsomal glutathione S-transferase 3)
- MMAA (metabolism of cobalamin associated A)
- MORC2 (MORC family CW-type zinc finger 2)
- MTPAP (mitochondrial poly(A) polymerase)
- NCOA7 (nuclear receptor coactivator 7)
- NDUFA8 (NADH:ubiquinone oxidoreductase subunit A8)
- NDUFAF7 (NADH:ubiquinone oxidoreductase complex assembly factor 7)
- NR3C1 (nuclear receptor subfamily 3 group C member 1)
- NUCB2 (nucleobindin 2)
- PAK1IP1 (PAK1 interacting protein 1)
- PDIA3 (protein disulfide isomerase family A member 3)
- PEX3 (peroxisomal biogenesis factor 3)
- PIGG (phosphatidylinositol glycan anchor biosynthesis class G (EMM blood group))
- PLAT (plasminogen activator, tissue type)
- PPM1D (protein phosphatase, Mg2+/Mn2+ dependent 1D)
- QDPR (quinoid dihydropteridine reductase)
- RNF169 (ring finger protein 169)
- RPGRIP1L (RPGRIP1 like)
- SACM1L (SAC1 like phosphatidylinositide phosphatase)
- SERF2 (small EDRK-rich factor 2)
- SIKE1 (suppressor of IKBKE 1)
- SLC7A3 (solute carrier family 7 member 3)
- SLIRP (SRA stem-loop interacting RNA binding protein)
- STAT3 (signal transducer and activator of transcription 3)
- STX12 (syntaxin 12)
- STX16 (syntaxin 16)
- STX4 (syntaxin 4)
- TADA1 (transcriptional adaptor 1)
- TAOK2 (TAO kinase 2)
- TMC5 (transmembrane channel like 5)
- TMED8 (transmembrane p24 trafficking protein family member 8)
- TNFRSF10B (TNF receptor superfamily member 10b)
- TP53 (tumor protein p53)
- TRIOBP (TRIO and F-actin binding protein)
- TRIP13 (thyroid hormone receptor interactor 13)
- TRIP6 (thyroid hormone receptor interactor 6)
- TSC1 (TSC complex subunit 1)
- TTN (titin)
- TUBB4A (tubulin beta 4A class IVa)
- VPS45 (vacuolar protein sorting 45 homolog)
- VTI1A (vesicle transport through interaction with t-SNAREs 1A)
- WASF2 (WASP family member 2)
- WIPF2 (WAS/WASL interacting protein family member 2)
- XTBD1 (XRN2 binding domain containing 1)
